microRNA set: Endomyocardial Fibrosis
Species: Homo sapiens
Database: miEAA, MNDR precursor

microRNAs (12):
hsa-mir-203a, hsa-mir-371a, hsa-mir-151a, hsa-mir-1972-1, hsa-mir-664a, hsa-mir-451a, hsa-mir-486-1, hsa-mir-663a, hsa-mir-509-1, hsa-mir-124-3, hsa-mir-124-2, hsa-mir-1184-1
